Gene list: PMC3348545-NIHMS263168-supplement-3.pdf-399-ZNF606 ZNF606
Species: Homo sapiens
Database: Enrichr library Rummagene transcription factors
Study: PMC3348545
Set type: gene sets mined from supplementary tables of open-access papers
Resource: https://rummagene.com/

Genes (37):
A1BG ADCYAP1 CETN1 CHMP2A COLEC12 DLGAP1 EMILIN2 EPB41L3 L3MBTL4 LPIN2 METTL4 MYOM1 MZF1 NDC80 RPS5 SLC27A5 SMCHD1 TGIF1 THOC1 TRIM28 TYMS UBE2M USP14 YES1 ZBTB14
ZBTB45 ZNF267 ZNF274 ZNF324 ZNF324B ZNF329 ZNF446 ZNF8 ZNF836 ZNF841 ZSCAN18 ZSCAN22
